response to fatty acid
Rattus norvegicus, Gene Ontology annotations

Any process that results in a change in state or activity of a cell or an organism (in terms of movement, secretion, enzyme production, gene expression, etc.) as a result of a fatty acid stimulus.

Identifier: GO:0070542
Parent terms: is a response to lipid; is a response to oxygen-containing compound
Child terms with annotated genes: response to jasmonic acid (3); response to oleic acid (7); response to linoleic acid (7); cellular response to fatty acid (62); response to leptomycin B (4); response to lipoic acid (1); response to butyrate (5); response to arachidonate (5); response to ionomycin (8)
Aspect: biological process
Evidence codes: IBA biological aspect of ancestor; IDA direct assay; IEA electronic annotation; IEP expression pattern; IMP mutant phenotype; ISO sequence orthology; ISS sequence or structural similarity

Genes annotated directly (48):
- Alad (aminolevulinate dehydratase): involved in, IEP PMID:20026167
- Alas2 (5'-aminolevulinate synthase 2): involved in, IEP PMID:21737922
- Apoc3 (apolipoprotein C3): involved in, IEP PMID:20938723
- Ass1 (argininosuccinate synthase 1): involved in, IEP PMID:19651254
- Cat (catalase): involved in, IEP PMID:23232760
- Ccn2 (cellular communication network factor 2): involved in, IEP PMID:19656915
- Cd36 (CD36 molecule): involved in, IDA PMID:21610069; IMP PMID:23557700; ISO
- Cd36l1 (CD36 molecule like 1): involved in, IDA PMID:21610069; IMP PMID:23557700; ISO
- Cdkn2a (cyclin-dependent kinase inhibitor 2A): involved in, IEP PMID:22395468
- Cpt2 (carnitine palmitoyltransferase 2): involved in, IEP PMID:10380116; IEP PMID:10796071
- Ep300 (EP300 lysine acetyltransferase): involved in, IEP PMID:17916272
- Fabp1 (fatty acid binding protein 1): acts upstream of or within, ISO
- Fabp3 (fatty acid binding protein 3): involved in, IEP PMID:17001452
- Ffar1 (free fatty acid receptor 1): involved in, ISS; IBA; ISO
- Foxo1 (forkhead box O1): involved in, ISS; IEA; ISO
- Foxo3 (forkhead box O3): involved in, IEA; ISO
- Gipr (gastric inhibitory polypeptide receptor): involved in, IEP PMID:12475913
- Gnpat (glyceronephosphate O-acyltransferase): involved in, IEP PMID:2242030
- Hmgcl (3-hydroxy-3-methylglutaryl-CoA lyase): involved in, IEP PMID:10419135
- Hmgcs2 (3-hydroxy-3-methylglutaryl-CoA synthase 2): involved in, IEP PMID:10796071
- Hsd17b3 (hydroxysteroid (17-beta) dehydrogenase 3): involved in, IEP PMID:19130109
- Hsd3b1 (hydroxy-delta-5-steroid dehydrogenase, 3 beta- and steroid delta-isomerase 1): involved in, IEP PMID:19130109
- Ikbkb (inhibitor of nuclear factor kappa B kinase subunit beta): involved in, IEP PMID:19179648
- Ildr1 (immunoglobulin-like domain containing receptor 1): involved in, IEA; ISO
- Insig1 (insulin induced gene 1): involved in, IEP PMID:16222032
- Insig2 (insulin induced gene 2): involved in, IEP PMID:16222032
- Lipc (lipase C, hepatic type): involved in, IEP PMID:2086700
- LOC134486712 (platelet glycoprotein 4-like): involved in, IDA PMID:21610069; IMP PMID:23557700; ISO
- Mbp (myelin basic protein): involved in, IEP PMID:21892882
- Mfn2 (mitofusin 2): involved in, IEP PMID:25034891
- Pcsk1 (proprotein convertase subtilisin/kexin type 1): involved in, IEP PMID:18781386
- Pdx1 (pancreatic and duodenal homeobox 1): involved in, IEP PMID:17181874
- Pik3r1 (phosphoinositide-3-kinase regulatory subunit 1): involved in, IEP PMID:19369057
- Plat (plasminogen activator, tissue type): involved in, IEP PMID:14614217
- Pon1 (paraoxonase 1): involved in, IEP PMID:23383120
- Ppara (peroxisome proliferator activated receptor alpha): acts upstream of or within, ISO
- Ptgs1 (prostaglandin-endoperoxide synthase 1): involved in, IEP PMID:16983392; IEA
- Ptgs2 (prostaglandin-endoperoxide synthase 2): involved in, IEP PMID:16983392; IEA
- Reln (reelin): involved in, IEP PMID:19447164
- Scd (stearoyl-CoA desaturase): involved in, IDA PMID:1982442
- Scd2 (stearoyl-Coenzyme A desaturase 2): involved in, IDA PMID:1982442
- Sox9 (SRY-box transcription factor 9): involved in, ISS; IEA; ISO
- Src (SRC proto-oncogene, non-receptor tyrosine kinase): involved in, IEP PMID:19736311
- Srebf1 (sterol regulatory element binding transcription factor 1): involved in, IEP PMID:16222032
- Tbxas1 (thromboxane A synthase 1): involved in, IEP PMID:9262373
- Tlr2 (toll-like receptor 2): involved in, IDA PMID:19144836
- Tlr4 (toll-like receptor 4): involved in, IDA PMID:19144836
- Ucp2 (uncoupling protein 2): involved in, IEP PMID:18079609

Shown not to apply (1):
- Trpv4 (transient receptor potential cation channel, subfamily V, member 4): involved in, ISO

Further genes annotated to more specific terms (66):
Tgs1 Smarcd1 Nme2 Bad Nr1h4 Akr1c3 Zc3h12a Slc2a2 Id3 Olr59 Acsl1 Pdk3 Kcnk2 Ppargc1a Cd4 Cdk4 Dgat2 Akr1c1 Edn1 Pdk4 Ranbp1l1 E2f1 Plcb1 Il1b Hes1
Lepr Sell Ccnb1 Xrcc5 Aldh2 Creb1 Irs1 Ppp5c Ffar3 Ranbp1 Aacs Cldn1 Pparg Pid1 Hspb1 Ccl2 Ffar2 Jund Pik3ca Cps1 Acat2 Bola3 Hmox1 Cav3 Cpt1a
Oaz1 Ager Camp Akr1c2 Kcnk10 Nme1 Ucp1 Lpl Ldlr Serpine1 Adipoq Ptafr Fdps Adipor2 Kcnk4 Zfp683
